Voltage-gated potassium channel Kv10.2 (KCNH5)
Therapeutic Target Database, literature-reported target

Gene: KCNH5
Synonyms: hEAG2; Voltage-gated potassium channel subunit Kv10.2; Potassium voltage-gated channel subfamily H member 5; Ether-a-go-go potassium channel 2; EAG2
Class: Voltage-gated ion channel
Function: Pore-forming (alpha) subunit of voltage-gated potassium channel. Elicits a non-inactivating outward rectifying current. Channel properties may be modulated by cAMP and subunit assembly.

Drugs by highest clinical status
Investigative: LY97241 (blocker (channel blocker))
